GO term: brahma complex
Species: Homo sapiens
Database: Gene Ontology annotations
Description: A SWI/SNF-type complex that contains 8 to 14 proteins, including both conserved (core) and nonconserved components; contains the ATPase product of the Drosophila brm (brahma) or mammalian SMARCA2/BAF190B/BRM gene, or an ortholog thereof.
Identifier: GO:0035060
Synonyms: BRM complex
Parent terms: is a SWI/SNF superfamily-type complex
Aspect: cellular component
Evidence codes: IBA biological aspect of ancestor; IEA electronic annotation; NAS non-traceable author statement

Genes annotated directly (14):
- ACTB (actin beta): part of, NAS PMID:8804307
- SMARCD2 (SWI/SNF related BAF chromatin remodeling complex subunit D2): part of, NAS PMID:8804307
- SMARCA2 (SWI/SNF related BAF chromatin remodeling complex subunit ATPase 2): part of, NAS PMID:8804307
- SMARCD3 (SWI/SNF related BAF chromatin remodeling complex subunit D3): part of, NAS PMID:8804307
- ARID1B (AT-rich interaction domain 1B): part of, NAS PMID:8804307; IEA
- SMARCC2 (SWI/SNF related BAF chromatin remodeling complex subunit C2): part of, NAS PMID:8804307
- ACTL6B (actin like 6B): part of, NAS PMID:8804307
- SMARCE1 (SWI/SNF related BAF chromatin remodeling complex subunit E1): part of, NAS PMID:8804307
- SMARCB1 (SWI/SNF related BAF chromatin remodeling complex subunit B1): part of, NAS PMID:8804307; IBA
- SMARCD1 (SWI/SNF related BAF chromatin remodeling complex subunit D1): part of, NAS PMID:8804307
- DPF3 (double PHD fingers 3): part of, NAS PMID:8804307
- ARID1A (AT-rich interaction domain 1A): part of, NAS PMID:8804307; IEA
- SMARCC1 (SWI/SNF related BAF chromatin remodeling complex subunit C1): part of, NAS PMID:8804307
- ACTL6A (actin like 6A): part of, NAS PMID:8804307
